# W cell

Organism: Caenorhabditis elegans
Source: Alliance of Genome Resources curated wild-type expression

Postembryonic neuroblast, analogous to Pn.a cells, also known as P0.

Genes expressed here (5):
- lin-26 (Transcription factor lin-26): (Nematoda Life Stage, immunohistochemistry) PMID:8787733
- ahr-1 (Aryl hydrocarbon receptor protein 1): (Nematoda Life Stage, in situ reporter) PMID:15136141
- nhr-25 (Nuclear hormone receptor family member nhr-25): (Nematoda Life Stage, in situ reporter) PMID:10772806
- mcm-4 (DNA replication licensing factor mcm-4): (Nematoda Life Stage, immunohistochemistry) PMID:21146520
- lin-12 (lin-12/Notch intracellular domain): (enclosing embryo Ce, in situ reporter) PMID:21771815; (Nematoda Life Stage, in situ reporter) PMID:8647389

Identifier: WBbt:0004583
Parent terms: is a blast cell
